GO term: N-acetylglucosamine kinase activity
Species: Mus musculus
Database: Gene Ontology annotations
Description: Catalysis of the reaction: N-acetyl-D-glucosamine + ATP = N-acetyl-D-glucosamine 6-phosphate + ADP + H+.
Identifier: GO:0045127
Parent terms: is a carbohydrate kinase activity
Aspect: molecular function
Evidence codes: IBA biological aspect of ancestor; IDA direct assay; IEA electronic annotation; ISO sequence orthology

Genes annotated directly (1):
- Nagk (N-acetylglucosamine kinase): enables, IDA PMID:10824116; IEA; IBA; ISO
